Organism: Xenopus tropicalis
Source: Alliance of Genome Resources disease annotations
Evidence codes: IEA electronic annotation

Associated genes (1):
- pex5 (peroxisomal biogenesis factor 5): implicated via orthology, IEA based on PEX5 (Hsa)

Disease: peroxisome biogenesis disorder 2B
A peroxisomal biogenesis disorder that has material basis in homozygous mutation in the PEX5 gene on chromosome 12p13.3.
Identifier: DOID:0080622
Synonyms: PBD2B
Parent terms: is a autosomal recessive disease; is a peroxisomal biogenesis disorder; is a adrenoleukodystrophy
